Acetobacterium woodii DSM 1030: curated Gene Ontology annotations
Source: UniProt-GOA
Evidence codes: EXP inferred from experiment; IDA direct assay

cytoplasm (cellular component, GO:0005737)
- lctD (Lactate dehydrogenase (NAD(+),ferredoxin) subunit LctD): located in, EXP PMID:24762045
- carD (Caffeyl-CoA reductase-Etf complex subunit CarD): located in, EXP PMID:23479729
- carE (Caffeyl-CoA reductase-Etf complex subunit CarE): located in, EXP PMID:23479729
- lctC (Lactate dehydrogenase (NAD(+),ferredoxin) subunit LctC): located in, EXP PMID:24762045
- carC (Caffeyl-CoA reductase-Etf complex subunit CarC): located in, EXP PMID:23479729
- lctB (Lactate dehydrogenase (NAD(+),ferredoxin) subunit LctB): located in, EXP PMID:24762045

plasma membrane (cellular component, GO:0005886)
- rnfC (Na(+)-translocating ferredoxin:NAD(+) oxidoreductase complex subunit C): part of, IDA PMID:19222539
- rnfG (Na(+)-translocating ferredoxin:NAD(+) oxidoreductase complex subunit G): part of, IDA PMID:19222539

FAD binding (molecular function, GO:0071949)
- carD: enables, IDA PMID:23479729
- carE: enables, IDA PMID:23479729
- carC: enables, IDA PMID:23479729

oxidoreductase activity, acting on the CH-CH group of donors, NAD or NADP as acceptor (molecular function, GO:0016628)
- carD: enables, IDA PMID:23479729
- carE: enables, IDA PMID:23479729
- carC: enables, IDA PMID:23479729
